Organism: Candidozyma auris
Source: Gene Ontology annotations
Aspect: molecular function
Evidence codes: IEA electronic annotation

Genes annotated directly: enables, IEA (13):
CJI97_005016 CJI97_002619 B9J08_004463 B9J08_001343 B9J08_000573 CJI97_000092 CJI97_005559 CJI97_001968 CJI97_003541 CJI97_001501 B9J08_001260 CJI97_003846 B9J08_001236

Further genes annotated to more specific terms (6):
B9J08_000907, B9J08_001105, B9J08_001675, B9J08_002424, B9J08_002675, B9J08_003467

GO term: DNA helicase activity
Unwinding of a DNA helix, driven by ATP hydrolysis.
Identifier: GO:0003678
Synonyms: ATP-dependent DNA helicase activity
Parent terms: is a helicase activity; is a ATP-dependent activity, acting on DNA
Child terms with annotated genes: four-way junction helicase activity (1); single-stranded DNA helicase activity (5); 3'-5' DNA helicase activity (3); 5'-3' DNA helicase activity (1)
